PMC10185556-41467 2023 38439 MOESM3 ESM.xlsx-ST12 Cg Gene Assoc Visc TAD-target Ensembl KLF6
Homo sapiens, Enrichr library Rummagene transcription factors

Study: PMC10185556
Set type: gene sets mined from supplementary tables of open-access papers
Resource: https://rummagene.com/

Genes (29):
ACOT11 ARHGEF10 BASP1 BZW2 CRYBG3 CSMD1 DCUN1D5 DOC2B FHIP2B GLCE HES5 HR INHBA IRX2 LARP6 LEMD3 MAD1L1 MMP13 MROH7 PPP3CC PRDM16 PRXL2B RHOQ RPLP1 RPN1
SLC22A3 SLC39A14 THSD4 TNFRSF14
